PPP2CA
Homo sapiens, Harmonizome dataset MSigDB Cancer Gene Co-expression Modules

protein phosphatase 2, catalytic subunit, alpha isozyme. This gene encodes the phosphatase 2A catalytic subunit. Protein phosphatase 2A is one of the four major Ser/Thr phosphatases, and it is implicated in the negative control of cell growth and division. It consists of a common heteromeric core enzyme, which is composed of a catalytic subunit and a constant regulatory subunit, that associates with a variety of regulatory subunits. This gene encodes an alpha isoform of the catalytic subunit. [provided by RefSeq, Jul 2008] (NCBI Entrez Gene Database, 5515)

Link: http://www.broadinstitute.org/gsea/msigdb/cards/MORF_PPP2CA
Set type: co-expressed gene
Association: gene-gene associations by co-expression of genes across collections of microarray samples
Measurement: gene expression by microarray or RNA-seq

Genes (127):
AATF, AFG3L2, AP3D1, AP3S1, ARFGAP2, ATP6V1F, BECN1, BRD8, BZW1, C1D, CALM2, CANX, CAPZA1, CAPZB, CCT2, CDV3, CLTC, CNBP, COX7C, CS, CTDNEP1, CUL1, DDX39A, DEK, DHX38,
DNAJC7, DNAJC8, DRG1, EIF1AX, EIF3M, EIF4H, ETF1, FAM168B, FBXW11, FOXJ3, G3BP2, GAK, GDI2, GMFB, GPAA1, GPN1, HADHB, HDAC2, HNRNPA2B1, HNRNPAB, HNRNPC, HNRNPD, HNRNPH2, HNRNPH3, HNRNPK,
HNRNPM, HNRNPU, HSPA8, HTATSF1, IDH3B, IFRD1, IK, ILF2, IST1, KARS1, KHDRBS1, LRPPRC, LYPLA1, MARCHF7, MDH1, METAP1, MORC3, MRPL9, NACA, NAP1L4, NONO, NUCLEOLIN, NUP188, PCMT1, PGK1,
PIN1, POLE3, POLR2A, POM121, PPP2CA, PRPF31, PSMA1, PSMA4, PSMB1, PSMB7, PUF60, PUM1, PWP1, RAD21, RAF1, RAP1B, RBMX, RNF4, RNPS1, RPS27A, RTN4, SAFB, SEC61B, SEPTIN7, SET,
SLC25A3, SLC25A5, SMNDC1, SNRNP200, SON, SSB, STARD7, SUMO2, TAF9, TARDBP, TCEA1, TERF2IP, TIAL1, TOP1P2, TRAPPC3, U2AF1, UBE2I, UBE2L3, UBN1, VPS26C, XPO1, XPO6, XPO7, YWHAQ, ZC3H15,
ZNF207, ZZZ3
